Organism: Saccharomyces cerevisiae S288C
Source: Gene Ontology annotations
Aspect: biological process
Evidence codes: IMP mutant phenotype

Genes annotated directly (1):
- NDE1 (NADH-ubiquinone reductase (H(+)-translocating) NDE1): involved in, IMP PMID:31668496

Further genes annotated to more specific terms (10):
- BIR1 (survivin)
- BMH2 (14-3-3 family protein BMH2)
- AIF1 (Aif1p)
- SNO1 (putative pyridoxal 5'-phosphate synthase)
- BMH1 (14-3-3 family protein BMH1)
- FYV10 (glucose-induced degradation complex subunit FYV10)
- NDI1 (NADH-ubiquinone reductase (H(+)-translocating) NDI1)
- HXK2 (hexokinase 2)
- STE20 (mitogen-activated protein kinase kinase kinase kinase STE20)
- STM1 (Stm1p)

GO term: regulation of apoptotic process
Any process that modulates the occurrence or rate of cell death by apoptotic process.
Identifier: GO:0042981
Parent terms: is a regulation of programmed cell death
Regulates: regulates apoptotic process
Child terms with annotated genes: positive regulation of apoptotic process (3); negative regulation of apoptotic process (7); regulation of apoptotic signaling pathway (1)
